NLS-bearing protein import into nucleus
Drosophila melanogaster, Gene Ontology annotations

The directed movement of a protein bearing a nuclear localization signal (NLS) from the cytoplasm into the nucleus, across the nuclear envelope.

Identifier: GO:0006607
Synonyms: NLS-bearing substrate import into cell nucleus; NLS-bearing substrate import into nucleus; NLS-bearing substrate transport from cytoplasm to nucleus; NLS-bearing substrate-nucleus import
Parent terms: is a protein import into nucleus
Aspect: biological process
Evidence codes: IBA biological aspect of ancestor; IDA direct assay; IMP mutant phenotype

Genes annotated directly (11):
- Kap-alpha3 (karyopherin alpha3): involved in, IBA
- Nup153 (Nucleoporin 153kD): involved in, IMP PMID:17682050
- alphaKap4 (alpha Karyopherin-4): involved in, IBA
- Kap-alpha1 (karyopherin alpha1): involved in, IDA (has input yki) PMID:26887950; IBA
- Tnpo (Transportin): involved in, IMP PMID:24413177
- Fs(2)Ket (Female sterile (2) Ketel): involved in, IDA PMID:11102382; IMP PMID:20547758
- Rcc1 (Regulator of chromosome condensation 1): involved in, IMP PMID:15136144
- Nup35 (Nucleoporin 35kDa): involved in, IBA
- Pen (Pendulin): involved in, IMP PMID:22359651; IBA
- Nup358 (Nucleoporin 358kD): involved in, IMP PMID:17682050; IMP PMID:27979731; IBA
- Nup54 (Nucleoporin 54kD): involved in, IMP PMID:17682050; IMP PMID:20547758; IBA

Shown not to apply (3):
- Nup75 (Nucleoporin 75kD): involved in, IMP PMID:20547758
- Nup93-1 (Nucleoporin 93kD-1): involved in, IMP PMID:20547758
- Sec13 (Secretory 13): involved in, IMP PMID:20547758
